Organism: Schizosaccharomyces pombe
Source: Gene Ontology annotations
Aspect: biological process
Evidence codes: IBA biological aspect of ancestor; IEA electronic annotation; ISO sequence orthology

Genes annotated directly (3):
- moe1: involved in, ISO; IEA
- tif301: involved in, IBA; IEA
- tif5: involved in, IBA

Genes annotated directly: involved in, IEA (9):
tif307, tif302, tif310, tif306, tif308, sum1, tif303, int6, tif313

GO term: formation of cytoplasmic translation initiation complex
Joining of the large ribosomal subunit with the translation preinitiation complex, with release of IF2/eIF2 and IF3/eIF3 or IF5B/eIF5B. This leaves the functional ribosome at the AUG, with the methionyl/formyl-methionyl-tRNA positioned at the P site.
Identifier: GO:0001732
Synonyms: cytoplasmic translation initiation complex assembly
Parent terms: is a protein-RNA complex assembly; part of cytoplasmic translational initiation
